Factor: SFPQ (splicing factor proline and glutamine rich) (part 4 of 6)
Species: Homo sapiens
Database: GTRD 20.06
Method: at least one ChIP-seq meta-cluster of the factor in the promoter, -1000 to +100 bp from the transcription start site

Bound genes, continued:
LOC107985020, MED21, TBK1, CALM2, ENSG00000258790, PRDX6-AS1, ENSG00000233918, PPARG, ERBB2, INPPL1, VPS28, SUPT20HL2, FGD3, ENSG00000259054, HIVEP1, UQCC3, TET2, PSMC1P12, AL162258.2, ENSG00000260404, KRT18, ENSG00000224553, ENSG00000257302, KIN, RSF1,
RNU6-29P, SIN3A, TCF12, AC090517.2, OR7E106P, ENSG00000224301, EEF2K, ENSG00000251585, THAP7, ZDHHC21, ENSG00000264564, PRRT3-AS1, NPFFR2, MMP21, ENSG00000259695, ENSG00000280340, PDCD2L, RNA5SP25, PRPS1L1, ELAPOR2, CXorf38, OIP5, STON2, ENSG00000270289, AL512380.2,
VPS37A, ENSG00000243193, OIT3, SDS, MCTP1, AC131235.3, DIP2A, ENSG00000240652, DNAJC8, SPART, ENSG00000255057, CD1C, PLEK2, AGBL5, RNASEH1-DT, H3C6, CHI3L2, CCDC38, KIF23, ZBTB45, AL121759.1, DGKG, CHAMP1, TTC19, DDX24,
ENSG00000268892, ZNF274, SPAG5, PRKAR1B-AS1, AKAP8, ENSG00000273047, GRK3-AS1, ENSG00000235848, FAM241B, ZC3H8, SLC9A3-OT1, RNU1-108P, MLLT1, NR1H4, ZMYND19, AL138916.1, ATP5MK, NIFKP1, UVRAG, GALNT6, ENSG00000217120, FTO, AL121820.2, PSMC2, LOC124906892,
ENSG00000258225, KCNT1, ENSG00000232944, ANKRD44-AS1, SLC75A1, BMP10, SNX1, ZNF322, ENSG00000231755, ENSG00000250923, ENSG00000260735, ENSG00000238137, IDH1, RPL18, AC084036.1, RNF11, ENSG00000240704, ENSG00000233098, EEF1A1P19, HNF4G, CDK8, BUD23, COX7A2, NCOA4, TBC1D8B,
AC092354.2, TINAGL1, SINHCAF, TRPV6, ENSG00000148362, SNORA73B, POLR3G, TMEM123, ENSG00000268864, CHST11, C5orf34, SET, CPNE1, RPS12, MYL11, CCDC83, ESR2, ENSG00000205971, SART1, TUBB8, POM121C, CFAP251, NARS2, PRDX2, ZBTB26,
RN7SL254P, ENSG00000231313, OAZ2, ARSG, DGKH, RPL12P23, NELFCD, CFL1P1, NPIPB15, DCUN1D2, PPFIBP1, NEK7, TRAF2, MIR642B, NRXN3, SLC7A5, NDC80, RPL23AP42, ZMAT1, ZC3H6, ZNF329, COX7A2L, AL365295.1, ENSG00000248955, ZNF75A,
NFIC, ENSG00000249741, VANGL2, BLTP3B-DT, CSTP1, IQCK, OR4C5, PRR11P1, LINC01109, ETV6, CMKLR2, DNAJB6, ENSG00000224167, ATP8B4-AS1, THADA, PCNT, AC007566.1, PSAP, RPL17-C18orf32, RNU4-49P, TIMMDC1, RPL36, RNU6ATAC26P, ENSG00000257488, MFN1,
AFG2B, ABHD14A, KCNJ11, SH3PXD2A, MICA-AS1, CCP110, TMSB4XP3, NCOR1, TCTN3, SNRPN, MIGA2, RPS17P6, PRRG2, ENSG00000226043, HAS2, KIF5C, AL354861.2, AGER, ENSG00000254436, DNM1L, FOLR3, TCEA3, AHCY, RN7SL804P, ENSG00000275645,
ITGA7, FAM167A, ENSG00000230913, ENSG00000225142, CDC5L, NSMAF, TPT1P5, AC008567.2, LINC01068, COL24A1, MEGF6, CFDP1, HSPA12A, LINC02869, TAAR7P, CCAR1, MOXD2P, ENSG00000234117, ZBTB37, ASGR2, LOC103344931, KALRN, CP, ENSG00000222449, AC108025.1,
AC007527.1, AC010328.1, DENND3, TRAF7, ENSG00000251209, RPS4X, SERF1AP1, KNTC1, SOSTDC1, CLCN6, ENSG00000258571, ENSG00000169084, ENSG00000278650, ENSG00000272693, SLC25A46, ILF3, HOXA2, PCNX2, SPAG9, CCDC88A, PHYH, ALK, AC002550.2, RNA5SP513, TDRD10,
GTF2IP15, ENSG00000250517, PYCR2, ENSG00000280300, EDDM13, ZMYM2, RBCK1, BLOC1S6, TMEM234, CSTF2, AC005520.5, SPRR2D, ALOXE3, MICA, AC002472.1, ENSG00000227803, ENSG00000283421, ENSG00000264736, DTX3, CHMP1A, AL157414.1, HMOX2, ETAA1, CBX8, ENSG00000270929,
RNA5SP434, PAFAH1B2P2, MXD4, MTCL2, ENSG00000251032, AC026471.3, ENSG00000248772, ENSG00000265342, DCTN1, ZFPL1, DANCR, ZBTB48, DRAXIN, LONP1, PCAT7, MIR548N, RNVU1-33, SERPINB6, RIMS2, ENSG00000268729, RPL37, SH2D7, FZD6, ENSG00000236603, ZGRF1,
OSCP1, LNCOC1, MRPL57, MIR365A, SURF2, NLRP10, ENSG00000236514, PRKCH, LOC100421308, TRMT10C, ANO1, AL109811.1, ELMO2, DLGAP5, PRKCQ-AS1, USP12, PLAU, RNU4-34P, PRC1-AS1, ATF6-DT, MIR500A, HERC6, CCDC140, DEAF1, SARM1,
ENSG00000283108, SLC38A5, AHDC1, KCNK5, CDK11A, LOC105375878, LINC01436, PRPF8, MIR4310, ZNF33CP, RPL34-DT, FASTK, RABIF, ATG2B, MRPS34, RN7SKP96, SDHAF1, MARF1, CLUH, KIRREL2, MSH5, ENSG00000254644, ENSG00000225755, SMPD4, NMB,
KRTAP23-1, ENSG00000280675, AC026191.1, ENSG00000232368, SLC25A3, ENSG00000230863, NEXN, IQCH, TGDS, ENSG00000231588, ENSG00000179362, GLA, CCDC34, DROSHA, LINC02418, IL17RE, LINC02090, ZNF439, RNF123, TOB1, AL354979.1, DCTN5, LOC100128052, SMDT1, ENSG00000277498,
PPP1R9B, RNU1-5P, SIPA1L3, MTCH2, ARK2N, RPL12P8, AC079354.2, ENSG00000254140, DNASE1, NUBP1, MRPL39, SMC4, GNG12, AC074044.1, MSX1, DPYD-AS2, CKS2, POLQ, LEPROT, CDK8P1, FSD1, ZNF382, FOXG1, RAD51B, ENSG00000237945,
RPL26P3, NPSR1-AS1, UBE4B, HARBI1, LCMT1-AS1, ENSG00000205716, PPP4R3B-DT, RNU6-1121P, MDGA2, CAST, FN3KRP, ENSG00000278388, IFRD2, TMEM86B, ENSG00000232185, TBC1D1, ENSG00000224493, AKNA, RASL11B, MARK2, ISG20L2, AC016396.1, OGA, CTDSP1, ELP1,
THUMPD3-AS1, GDI1, ENSG00000258175, ENSG00000260007, TRAPPC3, RNF145, GCSHP2, UPP1, RPL23AP48, MRTFB, PARP16, KCNN4, EIF2B3, ENSG00000205534, RNU6-206P, ITFG2-AS1, ENSG00000236762, ENSG00000261549, SNORD55, AL591623.1, MIR6856, HEATR5A-DT, ENSG00000248552, CCT6A, RNASE4,
HNRNPLP1, AC018552.3, MGAM2, PARP8, SEC16A, ARPIN, ENSG00000254067, STX3, CSF3R, IRS1, AC007557.1, MIR4659B, TRPS1, ENSG00000277907, ENSG00000271275, PKN2, S100A13, CAPN11, ENSG00000235240, CYP51A1-AS1, IGLVV-58, ENSG00000270591, SKAP2, CNOT4P1, ADA2,
ADAT3, ENSG00000213653, AC078795.2, LOC780529, AC005008.2, XXYLT1-AS1, NBPF11, ENSG00000283257, CLOCK, RNU4ATAC6P, C20orf204, ENSG00000254380, RABL3, KCTD21-AS1, ZBP1, MAPDA, BTAF1, AL603962.1, DDX10P2, ENSG00000237499, LYPLAL1, H2BC8, BX323046.1, FST, LINC02710,
RAD21-AS1, LOC101927269, RNU6-113P, PTGDR2, NDUFAF7, DDX27, JKAMP, HEMK2, COP1, SNRPB, ARHGAP19, VSIG10L, HDAC1P2, RPL18AP5, RN7SKP127, ZNNT1, ENSG00000279491, DUSP6, TNFRSF1B, SDCBP, SCG5-AS1, SLC12A7, AC079070.1, DUS1L, RNA5SP243,
IL10RA, ENSG00000111850, CHSY1, BAZ1A, DOCK9, PLK1, HNRNPRP2, ENSG00000234664, SDCBPP1, SERP1, TBC1D9, FAM131A, ENSG00000228132, IL17RC, NT5C1B, NNT, KLK9, A2MP1, CHMP4A, RPS7P8, ITGB8, AL109811.4, SOHLH2, TNFRSF10B-AS1, ANKAR,
ENSG00000258774, RNU6-644P, ENSG00000225416, NICN1, ENSG00000236355, ENSG00000158169, AC104831.1, RUFY4, VN1R83P, DEPDC5, CEP15, ENSG00000259010, FHIP1B, GSTK1, PELP1, LRRC74A, CEBPA-DT, SNRNP200, ACTP1, ENSG00000223470, SSBP4, GABRG3, CCDC43, GAS7, CLN8-AS1,
MARS1, ENSG00000246982, AC090971.1, ENSG00000254114, TRIM21, ENSG00000267318, RAD50, ENSG00000226783, LY6G6F-LY6G6D, LOC105370921, LOC101927822, RPS4Y1P1, STOML2, CDK6, ENSG00000253913, IGLJ7, ADAD2, MIR548BA, HEY2-AS1, HMGB4, AC093788.1, ENSG00000273015, ASXL2, RN7SL580P, DUS3L,
SFXN5, AC025262.1, RNU6-1152P, MIR3977, LINC00708, DDX3P2, MIR6071, ZNF189, RNU6-649P, CABP4, INSIG1, PPAN-P2RY11, RNU6-454P, BET1, ENSG00000115239, MIR4519, ENSG00000263293, ENSG00000219682, CCAR2, LIMA1, PPP1R3E, TLX3, GADD45GIP1, KRR1, XRCC1,
LRRC34, AL132855.1, AL590560.2, TYW1B, AC108488.1, RNF14P4, ENO1P3, HSD17B1, COQ9, AC026124.2, GON4L, SPCS1, ENSG00000223725, SLC10A7, AC084125.1, PITPNM2, LIPT2, ENSG00000249773, PRMT2, COX6B1P6, DNAJA1, LRP10, PI15, PUS10, BLOC1S4,
TRMO, RPL31, OR6V1, RNA5S8, ENSG00000283294, IFT43, COPS7B, MID1, ENSG00000244642, AC093283.1, SLC36A1, RPL24P6, LOC100419318, NCAM1, MCTP2, ENSG00000257405, SULT4A1, RPS17P16, RNF139-DT, RPA3, ALG1L5P, AC005726.2, MTHFD2, AP006623.1, NKAPD1,
VN1R57P, ENSG00000231264, LINC01944, ENSG00000258465, ATOH7, ENSG00000213205, GARIN1B, ENSG00000226432, AC090398.1, RNU6-204P, AC091271.1, KCNIP1, LOC101928881, VIM, FUT4, DBR1, ZNF687-AS1, AL359458.1, PISRT1, LRRC51, PTPRR, FAM111A-DT, CHTOP, ENSG00000245694, THAP2,
OSR2, LOC124906712, ENSG00000236456, CHP1, PRELID3B, OCIAD1, CDK11B, C2orf15, MYO15A, HSD17B3, MPST, RRP15, AL365434.1, AC069209.1, ENSG00000214812, MPZL2, AKAP12, ANOS1, CFLAR, ENSG00000224836, OGG1, DNAH12, EIPR1, AL034374.1, GPRC5C,
LAX1, TNKS2, DAAM1, RPS13P2, ENSG00000267174, TRBJ2-6, NFYB, WDR13, ELP6, TBC1D5, ZNF436-AS1, AL133255.1, BCL7B, ADORA2A, BTG2-DT, FAF1, HAPLN4, POLE, RN7SL685P, PSMB9, HLA-F, ATP6V0D1, MGAT4A, LOC100507562, PKD1L2,
GOLGA4, OR9H1, RPL7AP75, PRAC1, AL392172.1, AL050327.1, DCAF11, ENSG00000225078, TRIM39, ENSG00000223803, CCNE2, AC015917.2, DZIP3, AC021491.1, PPP1R13L, PPP1R16A, SPRY2, EPYC, LINC02067, CEP250, ENSG00000242062, HDDC2, ENSG00000231684, ENSG00000261208, MAU2,
KLHDC4, HYCC2, KIFC2, CLUHP5, ENSG00000258101, ENSG00000218586, NMRAL1, LINC01762, ENSG00000274004, MARVELD2, YBEY, WIF1, ATP23, AL138831.2, AL353770.3, SNX6, GNAI3, TMED9, LOC100420386, SPATA2, DPPA3P6, AFG3L2, HINT1, ENSG00000232727, CCDC33-AS1,
LTO1, TIMP3, LINC02982, ELOVL6, ENSG00000248459, ENSG00000215571, SLC24A3-AS1, AL050344.1, RNU6-646P, ABHD18, ENSG00000274551, CTDNEP1, STX6, RALGAPA1, KLHL33, ENSG00000233979, S1PR3, PRKD1, BTK, CEP57L1, AKAP1, TRPM1, ENSG00000258373, PGBD5, EFHD1,
CEMIP2, AQP9, ENSG00000188801, FUZ, SSBP3, ENSG00000266445, ENSG00000279016, LOC400622, HNRNPA1P45, ZNRF1, RPS26P49, SULF1, AL133163.3, GOLIM4, AL669970.2, KNG1, AHI1, LINC02226, PDE4B, SLC37A3, ZNF121, PLAUR, AC139149.1, MIR4483, CFAP418-AS1,
ENSG00000233243, ENSG00000270513, DSCR8, AL138895.1, PTPN23, CHODL, H2BP3, ENSG00000279925, SHPK, AC104785.1, RPS6P16, RNU6-713P, UQCRC2, ENSG00000257994, SUGCT, ZFP82, OSGIN1, TDRD9, GATA6-AS1, CPAMD8, SNORA24B, SRRM1, MAGI1-AS1, BX119904.2, SSBP3-AS1,
ENSG00000229388, LINC02461, H3C12, CT83, MT-TQ, CASC9, FAM149B1P1, ERCC6, DSN1, RPL23AP10, TESMIN, RPL9, CTSW, MLF1, HACE1, AC013726.1, PPP1R12A, ADNP, ENSG00000249679, SCAT1, DPH5-DT, ZNF550, KHDRBS2, ENSG00000256825, ENSG00000219549,
ENSG00000118990, PRR12, WDTC1, HIRAP1, ENSG00000213770, WDR5, RN7SL424P, SEZ6, RERG, ENSG00000230695, ENSG00000250853, ATP8B1, ZNF410, ENSG00000232989, COX14, TMEM170A, RN7SL403P, MYG1, CLEC2D, MUTYH, SLC24A1, RNA5SP486, CICP12, RNU6-1136P, SF3A3,
ENSG00000255311, RPS27AP18, DNAJC5, INTS6-AS1, ING1, GUSBP5, ENSG00000270808, KCNQ4, SFT2D1, ECM1P2, PGD, RPL23AP50, ZNF181, TREM1, ARIH2, TPI1P2, BPNT1, CEP128, THBS1, TMEM50B, LCMT1, SYNJ2, DNAJB4, TUBA4A, PTDSS1,
ENSG00000248755, SYTL1, SNX14, MFSD12, FRG1CP, DELEC1, GMIP, ERGIC2, RN7SL863P, ENSG00000279953, CFAP119, RNU6ATAC8P, GET4, OR4K16P, AHSA1, AC091849.2, KDM5A, EFR3A, DIP2C, MAPK12, UBE2I, PIWIL3, AC011410.1, CRIM1, HELLS,
ENSG00000258728, ENSG00000174977, IFITM10, ENSG00000272645, HIGD2A, CCDC34P1, ABTB3, SKIDA1, CCDC180, ENSG00000259867, HMGA1, EIF4A1, PCNX1, ENSG00000172186, SNRNP35, LINC02244, ENSG00000233594, CDH18-AS1, CNTNAP3B, FMO1, DYSF, RNU6-394P, ZNF485, TOB2, ADH5P2,
ENSG00000235108, NPR2, TMEM183AP5, ENSG00000249129, PDE7B, RALGPS1, TNFSF10, SNORD61, DPPA5P2, MZT2B, INAVA, AL590714.1, TMEM144, LINC02317, RNFT1-DT, ENSG00000229251, RPL18A, CDC42EP5, ENSG00000256672, ST3GAL1, FILIP1L, ENSG00000249012, IST1, BRD9, SUB1,
SLC67A2, ENSG00000225777, AC010542.5, TOP2B, TATDN3, PM20D1, TPST2, FES, MRPL32, AL139327.2, NPTN, RTN1, OR1E2, ENSG00000234419, AC064807.3, ENSG00000224187, AC132872.2, MTDHP4, RNU6-339P, ANXA5, ENSG00000236278, SPTLC2, DHDDS, PSMD9, LINC01653,
ENSG00000258117, RPL30P1, CSRP1-AS1, RAB18, RPL23A, ENSG00000260233, EXD3, SERPINC1, ENSG00000233437, AC116609.2, ENSG00000229349, ENSG00000225067, ENSG00000268364, ENSG00000244153, CNBP, MKNK2, AL500522.1, RNU7-181P, ENSG00000225026, EN2-DT, AP006547.1, ATOSA, ENSG00000267422, CILP2, KIF2C,
AL021408.1, C1orf21, TRAPPC12, IGF2BP2-AS1, RPAP3, AC104135.1, LINC02148, ENSG00000232815, MYO9A-AS1, DNAJC9-AS1, RNU6-1090P, UBXN4, LFNG, OR10Q2P, ENSG00000226340, ACKR1, ENSG00000200304, ENSG00000279778, LINC00629, AC073655.1, NPM1P38, SUMO2P12, ENSG00000237833, SGK1, OR10G9,
ENSG00000177337, KPNA3, UBE2D3P3, PPP1R2B, ADGRF3, SLC4A5, DCAKD, RPL18P11, COL7A1, KIR2DP1, CKLF-CMTM1, DLG1, NTM-AS3, ENSG00000269054, MIR595, RASAL2, GLP1R, ENSG00000253553, IK, PXN, SNORD26, ENSG00000279789, IRF2BPL, ENSG00000283408, ENSG00000254489,
FDPS, APCDD1, TOMM40P4, LOC124900376, GRM1, ENSG00000229590, DSE, DIAPH1, NFATC2, PHF1, ID4, ABRAXAS1P1, BCLAF1, NEK4P2, DEGS1, APBB1IP, STRADA, HIST2H2AA4, SEC61B, MSRB3, AL513327.1, JAG2, SLC30A6-DT, MSANTD2, LOC112268136,
ENSG00000186076, ENSG00000281010, GSTM3, TXNDC11, ENSG00000213184, TRIM33, LOC105370586, CDH19, AC003102.1, YAP1-DT, IGHV8-51-1, MIR218-2, ENSG00000283269, ACBD5, MCMBP, PIP5K1A, RNU6-1157P, KMT2B, ENSG00000257021, NCALD, ZMYM1, RPS28P8, MAP3K11, RPL32P26, AC131009.2,
AEN, WDR24, ENOSF1, RNU6-764P, PPT2-EGFL8, ATP5PO, ENSG00000280255, RDH13, RNA5SP116, ENSG00000255088, ZFC3H1, PGBD2, PHLDB3, LOC101927993, ENSG00000256248, IGF2BP1, RC3H1-DT, LINC00941, CD80, ENSG00000248925, SPOCK3, ENSG00000228998, TMEM65, COX4I1, ALAD,
DENND4A, STPG4, IL7R, ENSG00000216781, ENSG00000228393, TRAV40, VSIG1, PSMB7, DYRK1B, LINC01745, MRPL17, THOC7, ZNF143-AS1, ENSG00000263809, SORBS1, SLC17A9, GOLGA2P5, LOC107984322, RETREG1, USP50, PPP5C, LRCOL1, MIR548AW, MAPK14, OR5AP2,
H2AC17, RNU6-429P, KANSL1-AS1, FBXO11, RNF168, CD47, UGT2A1, DENRP4, TPTE2P7, ALDH7A1, EIF2B5, RNU1-132P, PPP1R12B, ENSG00000277124, ZNF362, IGDCC4, ANKLE2, GAD2, RPL7P38, SRBD1, LGMN, GPBP1, RHBDF2, RN7SL23P, MTMR9LP,
LINC01630, PSD, ENSG00000277602, AP001107.3, SYCN, LINC01419, ENSG00000257878, PRKCQ, RNA5SP488, ENSG00000229785, ATG9A, CPAP, ABCD2, VPS35, PGLS-DT, ENSG00000181222, ILF3-DT, DUX4L32, ENSG00000242527, ATP13A3, STK4-DT, KLHL17, MIR518A1, AL121772.2, BAZ2A,
CHRDL2, MSH5-SAPCD1, PGS1, ENSG00000270419, GNPTAB, SNORA22, SPATA4, MTCO3P12, PEX19, MRM2, STUB1-DT, SRR, EIF4BP2, CD22, ENSG00000130703, ATP8A1, ENSG00000254275, SIX3, ENSG00000224040, ENSG00000279455, ZNF43, LOC400026, PLIN1, ZNF672, TSG101,
SDSL, AC115989.1, RCL1, LRRC27, AL080276.2, ENSG00000248587, CCDC121, NPR3, ARNT2-DT, IL38, GRIP1, ENSG00000283535, H2AC7, ENSG00000278736, CHN1, AC090912.3, ACSL6, RBMX, SERPINH1, SELENOOLP, DR1, AC093689.1, MEF2C-AS2, AC011933.2, GZMB,
NAT9, RNU6-1264P, MAP4K3, ENSG00000262008, AC068722.2, CYP4B1, SPPL2B, GUF1, NOC2L, TUFT1, CYP51A1, FAM131B, LINC01750, ETV4, BTF3L4, RPL30, LINC02649, PELO, RLIMP1, CEP43, LBHD1, CHMP2B, OGFR, BACE1-AS, FRZB,
FBXL5, SLC35F2, TRAPPC13, ZNF833P, DEPDC4, ENSG00000225806, TMEM229A, PSMA3-AS1, CALM1, ENSG00000267336, PTPN18, ENSG00000279361, RNU6-75P, DPH6-DT, RNU6-364P, ENSG00000255198, GALK1, PHGDH, ARL8A, WEE1, PITPNA-AS1, PBX4, CSMD3, LOC124900343, GAK,
DNAJB14, LRRC59, RASSF9, KCNAB2, PIGC, CPB1, FRAT2, ENSG00000235945, SURF1, RHOBTB3, PRKCE, TXNRD1-AS1, MBIP, FMO6P, ENSG00000226338, TRO, EIF2AP3, PNKP, FXN, ENSG00000215004, ENSG00000213383, RFXAP, PFKFB2, NR2F1-AS1, FLJ30679,
RPL10L, MRPL48, MSLN, H2BC21, HOXD11, AARSD1, ENSG00000237653, ENSG00000258993, LOC100422526, RNU6-1209P, AP1G2, ENSG00000218274, TUBB8P4, RPS18, TTC16, HDAC5, AL391834.2, RNA5SP248, ENSG00000240050, ASRGL1, ENSG00000225803, ENSG00000178503, ENSG00000233674, AC079801.1, ATP6V1B2,
PDIA6, AKAP13, NUDT4, COPS8, PPIAP38, CLLU1-AS1, ACACB, CXCL12, MUC20, SKIC8, DAZAP1, Z93930.2, ENSG00000223751, SLC17A6, RNA5SP363, COL9A1, ENSG00000234393, CUTALP, AC016831.1, ETF1, DMXL2, DMXL1, ENSG00000261232, EML1, EIF4G2,
AC016526.2, AC145285.3, ENSG00000278883, ENSG00000231513, PCDHA5, RNU6-520P, HOXD3, BTBD7, OR2F1, RNA5SP377, LOC124900238, KRTAP16-1, RNA5SP415, ENSG00000271042, MIR519C, ENSG00000241661, CKAP2L, ZFHX4, ENSG00000280226, CRB3P1, PAXIP1, AC005482.1, ACVR1, SNRPA1-DT, ENSG00000213352,
ZNF276, ENSG00000120709, CTTNBP2NL, ECD, PPIE, SERPINF1, ENSG00000270812, SEPTIN7P2, ANKHD1-DT, ENSG00000181511, SMIM19, SIMC1, RNU6-161P, LOC124900530, LOC112268032, EN2, RNA5SP42, LNX1-AS2, MIR4508, DAB1, MTHFD1L, ABCF2, DIPK1B, MTERF1, KIF19,
ENSG00000280323, TANK, LENG8, TMEM183AP4, CDKL4, NPFF, GABPB2, CNIH3, LENG9, RASAL2-AS1, RPL23P5, AC084018.1, TMEM132C, KDM3A, CTSZ, DMKN, RAB12, NSMCE1-DT, RN7SL1, AL137220.1, DPPA4, PXT1, LINC01872, TMEM14B, ARF6,
ARL5A, ADGRG4, MDFI, GTF3C1, AC009930.1, ENSG00000275939, STAM, SNHG33, PIAS1, PLBD1-AS1, LINC02037, WDR75, DPM3, SDHA, SNX29, DNAJC2, RHPN2, TRAJ53, AC026803.2, JUNB, ADNP2, DLG3-AS1, INTS13, AC022165.1, ENSG00000177855,
ENSG00000255432, RBM26-AS1, ENSG00000214584, ENSG00000244604, ENSG00000227068, PPM1D, LINC02050, NUP205, ARID4A, OXCT1, EML2, TMEM59, DEPDC7, SIRT7, ATP6V1E1, PPIA, WAC, ENSG00000197099, MACROD1, EGFL8, ART3, SPIRE2, UBP1, ENSG00000144455, OBI1-AS1,
MIR515-1, SLC51A, SORD, PCDHGA3, ATP1A1-AS1, RPL23AP41, AL157813.1, MRPL55, KLC4, ENSG00000233155, GHITM, ENSG00000279957, CISH, ENSG00000263829, ENSG00000260519, NIPAL2, GPR15, BRD4, AC130456.1, SELENOH, ENSG00000213204, RPS2P15, AC006115.1, RICTOR, AP000347.2,
ENSG00000224963, RPL4, ENSG00000251940, NCOR2, GNL1, MDM2, METTL16, AC009061.1, GABARAP, MXRA8, COQ7-DT, CLCN1, TM4SF19-AS1, PHOX2A, GNAL, ENSG00000249996, ENSG00000255883, SZT2, ENSG00000239828, SRM, IL17D, CCDC7, SYF2, SNORA52, AC114803.1,
DNAJC4, DIS3L, SENP7, GM2A, PALB2, RPL21P37, ENSG00000277427, WDFY3, AC020978.7, ZNF544, RNA5SP149, TNRC6A, BBS4, ENSG00000279970, MYLK, ENSG00000248121, ADARB1, KITLG, ENSG00000283515, RTKN, MLXIP, AC027228.2, KRI1, DCDC2C, GAREM1,
RNA5SP242, ENSG00000270111, RBM47, TUBGCP6, PSMF1, ENSG00000258759, TRIM69, CNTNAP4, BASP1, PAG1, ADAMTSL4, NUP188, LRRC3B, LMF2, PTGS1, RPL21P63, WDR31, CKAP4, HENMT1, AC096543.2, CNGA1, FGD5-AS1, PHOSPHO1, TMEM223, POMGNT1,
TTYH3, ENSG00000226818, ENSG00000258376, ENSG00000239523, CCT2, AC112219.2, MIR635, NDUFS6, AC005280.1, UBE2L6, EPHA4, DNAI2, C1orf35, TTYH1, LMTK3, KHK, TOP6BL, CNTRL, ENSG00000216560, DHCR24, MIR4285, GPRC5A, AL049780.2, CAB39, PLEC,
FKBP6, SPATA21, AC114956.1, NDUFB1P2, ENSG00000239227, PDE9A, ENSG00000279429, ENSG00000214210, ENSG00000213344, SNX16, AC015961.2, RCBTB2, ENG, RAB15, ENSG00000278487, LOC105379109, ENSG00000213160, PHLPP2, VNN2, ENSG00000234102, USP5, ENSG00000264031, SMAD3-AS1, FCMR, FAM204A,
RNA5SP184, ATP6V1G1, ENSG00000230039, LOC100420576, ZNF433, ENSG00000254352, TMEM38B, PIGP, LOC729654, PRXL2A, ENSG00000237349, LHFPL6, C1orf21-DT, AC107398.3, ZNF830, RO60, ENSG00000168852, DHRS7B, EIF2AK4, CEP170, ENSG00000238164, LOC105372321, TYW5, AL355075.3, SLC35F3,
LINC01011, MIX23, TIPIN, GALNT11, BMX, ENSG00000269130, FBXO9, OSGEP, GAPDH, KLK3, LOC100287014, RNPC3P1, RGS4, GATB, CLASP1, CRISP2, PI4KB, AC105935.1, C8orf33, APRT, RNU2-39P, ITPK1, NFKB1, SAAL1, OR5AP1P,
LOC124900438, RAMAC, CSNK1G2, NOSTRIN, PGA3, AC130651.1, ENSG00000176289, ILF2, SATB2-AS1, RPL22P23, POLA2, EFEMP2, FMO4, N4BP2, MIR3936HG, AC048341.2, MLNR, TADA3, ENSG00000235420, ZNF446, PIK3C2A, AC245052.1, CBLB, MIR2114, EFHC1,
ENSG00000260232, MIR425, DALRD3, AC040904.1, AC116025.2, SULF2, GNGT2, ENSG00000283256, AKR7A2, GS1-204I12.4, IKZF5, TRIM15, BCKDHB, MT-CO1, MGAT4EP, AL137802.2, RNU7-115P, KCNH7, KIF1A, ZFP14, HDAC1, ENSG00000269032, PDCD7, AL590787.1, SEC14L5,
LOC124900222, ENSG00000226268, ANK2, ENSG00000255872, AC138466.1, ENSG00000269388, PTGR3, PIGH, AC069148.1, SMIM15, RAB40C, LNC-LBCS, ARMCX5, ENSG00000223396, LINC01194, LOC124901409, RNU6-11P, MYO19, ENSG00000280717, RNA5SP210, ENSG00000237236, OSCAR, HMGN1P9, CLDN4, CMC1,
ENSG00000223612, ENSG00000260742, LINC02884, LOC105371430, FAM161A, ZNF273, NARS1, HSP90B2P, HOXC-AS1, PP2D1, NPC1, RPL31P19, ENSG00000250618, MARK2P4, TPRA1, CDK20, ENSG00000276873, RPL5P17, ENSG00000241990, PTTG1IP, NID1, SLC35E2B, PPWD1, CELF1, PKD1L3,
NSRP1, AC009318.3, COL23A1, ZNF555, U91328.2, TMEM131, ENSG00000275103, SKA3, PAK1IP1, AC133065.1, HLTF-AS1, NDUFS2, SCARA5, RNU6-1197P, SHANK2, LOC107985792, ZNF514, STEAP2-AS1, MIR5091, SNORD4A, HCN4, ZSCAN32, TP53BP2, AC142472.1, MID2,
PDZK1, SNORD50B, ENSG00000228624, EIF4ENIF1, RNA5SP302, CACNA1A, KCNB1, ENSG00000230204, MSANTD2-AS1, GPN3, UBE2Q2P1, CTTNBP2, MLLT6, GPSM2, VPS54, ZFYVE27, SLC45A3, MED12, RPL18AP3, H1-0, TIMP2, RPSAP58, XXYLT1, BICRAL, NEDD4L,
LRRC37A5P, ENSG00000236431, RPS13, STAG3L4, AC016598.1, MGAT3, CCDC171, ENSG00000271810, MT1H, NHERF2, AC104072.1, AGPAT3, ALDH3A2, BAZ1B, BTNL12P, BBOF1, LINC00896, RBM4, AC100778.3, ME2, PNO1, ENSG00000258090, SLC39A11, RNU6-1222P, ENSG00000227905,
NGB, H4C1, DNAH3, FAM120AOS, ZBTB20, ENSG00000249289, LOC105370802, FOXL2, KIF25, ENSG00000253374, ARHGEF2-AS2, ERMN, ZNF616, TM6SF2, ENSG00000228816, LOC100506235, ENSG00000237077, CCDC125, PHACTR2-AS1, SLC26A8, OTUD6B, CHST14, EFEMP1, AC019197.1, CASZ1,
ZNF883, GABRG1, TMEM94, RTBDN, ENSG00000283376, RBMX2, ENSG00000224337, S100A2, LINC02706, CETN2, PRR23E, ATR, AL023881.1, NDUFA9, SLC6A16, ENSG00000259475, SNORA74B, CLEC17A, RPL23AP28, FAH, RUSF1-DT, MED15P6, RBFOX2, EMC6, ENSG00000223716,
WNK4, H3C5P, HNRNPMP2, LINC00934, IBA57-DT, PRUNE2, FPR3, RN7SKP231, RPLP1, RBM12B, ERI3-IT1, ENSG00000279239, BORCS5, TAF15, TUBB2B, ESRRA, FGGY, HCG27, LDOC1, SECISBP2L, KRT10, VMO1, TOMM5, FLII, PCBP2,
PRDX3, SNHG5, STK11IP, QTRT1, ENSG00000239253, METTL26, SMCHD1, AKT2, ENSG00000228043, EIF4E2, RNU7-173P, ENSG00000223976, FCHO2, ELMOD2, RASA1, SLC25A32, SRSF9, ENSG00000255182, PRG3, ENSG00000235871, AGGF1P6, SLC25A21, ARMC5, AL157884.2, KILH,
PHACTR1, ENSG00000261458, FAM135A, GIT2, ENSG00000237169, CD180, ENSG00000254762, ENSG00000213069, ENSG00000280852, FBXL4, PARAIL, RAPGEF6, ATXN1L, LOC100421782, RPS10, SH3RF2, MRPS21, ENSG00000275130, CD2AP, ENSG00000203321, PPP2R1A, ANAPC16, HNRNPH2, MIR518E, NAE1,
EIF4A3, NAALADL2, UMODL1, ENSG00000266969, HVCN1, ENSG00000261459, FNTB, ENSG00000269921, LINC02114, SENP5, LINC01709, FRY, ENSG00000264920, DDERMMAL, RNU6-12P, TRPV3, AK6, ZNF839, SHLD3, ENSG00000254363, UBE2B, GEMIN8, MICALL2, PLEKHH1, BTN3A3,
TGFBR1, WAPL, CYRIB, NBAS, AC087477.5, KIF6, ENSG00000239539, FBXO22, MTM1, ENSG00000233766, RNU6-1004P, XIRP1, TIPARP, ENSG00000230155, CTRC, AC009961.1, ZSWIM2, PAFAH1B1, ZNF790, ACAA2P1, TMEM240, RPS27, MIR3190, ZNF804A, SLC26A11,
ENSG00000227968, CCNB1IP1, PAK4, ENSG00000269253, ENSG00000266707, ZNF300P1, CSRP1, FAIM2, RUBCN, RARG, RPS16, OR6U2P, SPG11, YJU2, AL137230.1, RPL22, GGCX, PAAF1, FAM13A, NUFIP2, ZNF518A, BHLHE22, KC877982.1, ENSG00000214743, BRD2,
POU3F1, ATP5MG, RNU6-78P, YAF2, ZBTB5, BX640514.1, CKAP5, PLOD1, ENSG00000271380, POGZ, GEMIN5, RPL12P6, AL132656.3, CRADD-AS1, ENSG00000250860, AL049539.1, GOLGA1, ENSG00000213536, ENSG00000224808, AC244517.4, ACADVL, RASGRF1, ENSG00000242267, ENSG00000236005, FPGS,
CRIPTO3, FLCN, PHLDA3, IP6K3, AC110285.6, ENSG00000225155, ENSG00000213237, ENSG00000236333, LINC01305, HSD52, AC092944.1, RNU6-1094P, ULK3, PSKH2, ASB7, SIN3B, SFXN4, SLC38A2, ENSG00000236386, MIR4755, SLC26A9, TTLL10, LINC02840, RPL35AP22, TNS2-AS1,
HOXA4, TCF7, SEC13, ATG4A, TNPO1, PTPRM, SLC35H1, AC010201.2, FBXW2, ENSG00000267265, MYH15, ENSG00000215440, ENSG00000228360, ENSG00000178146, RNA5SP466, AF127936.1, TSPAN3, FAABTP, ENSG00000225522, ALG6, METTL22, ENSG00000253894, PACC1, PPFIA3, IMMP1L,
AL162632.3, ENSG00000253415, AC007349.1, CNTN3, ENSG00000227616, ENSG00000233347, HYDIN, KLK11, ENSG00000196295, KCNK2, PRPF31, PPP2R3C, IMPDH1P10, ENSG00000242206, NCKIPSD, ENSG00000232633, VAMP8, PPIAP10, MIMS1, LOC124902573, ENSG00000218347, TSC22D4, RN7SL521P, CHI3L1, RNA5SP244,
MFGE8, GABRQ, LYNX1, KIAA1549, MAT1A, DARS1-AS1, WRAP73, TUFM, RHBDL2, ZNF133, TXNDC16, ENSG00000267598, LBX1-AS1, MRS2, MAP2K3, LINC01229, URAHP, RPL26P27, RBIS, SPECC1, RACK1, DCP1A, PLPP5, ENSG00000175741, RNA5SP386,
RNU6-582P, GTF2H3, CTBS, IAPP, RXFP1, RN7SL11P, VTA1, RNF175, PGLYRP4, SLC33A2, ENSG00000271943, TUBG1, SNHG29, CUL9, SIRT4, LAMP1, RNF32, TXN, MCOLN1, PPCS, ENSG00000278773, AC002064.1, MOXD1, ZC3H10, RBM27,
GTF2IRD2P1, NUCB1-AS1, ITGB5, CYB5B, DPP6, ENSG00000277188, BRMS1L, ENSG00000219507, CPS1, ENSG00000277542, ITPR2, GART, NUCB2, ENSG00000273184, RNF4, MARCKS, RNU6-23P, FBXO33, CRYGD, AC022915.3, ENSG00000234569, GALNTL5, CEACAM7, ENSG00000213025, BTN2A2,
LOC100419616, AL512649.2, AC010139.1, ENSG00000267059, ZNF215, PHLDB1, THY1, H4C4, S100A6, SYCE1, SRD5A2, SLC6A5, ENSG00000258077, ARHGEF28, DND1, NISCH, ENOX2, ENSG00000226057, PIH1D1, ARSD, ENSG00000272714, CORO7-PAM16, CARMIL3, LRIG2-DT, LOC105376060,
ADGRL2, PLEKHA4, ENSG00000226553, SYT3, ENSG00000228292, ENSG00000273734, KIR3DL2, RNU1-32P, RNU4-25P, HERC3, ENSG00000279067, DPYSL2, LIMCH1, RNU6-523P, PPT2, MCTS2, ENSG00000214192, TARDBP, AHCYL2, ENSG00000249240, AC020663.3, TRAV39, ENSG00000268107, ZNF423, THUMPD1,
CCDC146, RNU1-42P, POU6F1, XPO7, SMARCA4, MPLKIP, LINC01409, NPRL3, QTGAL, RPS26P21, AL158151.3, ENSG00000170919, DYRK3, CD8A, NME1-NME2, RPL10P8, ZNF534, NRCAM, ENSG00000181819, TAF7, LINC02614, NAF1, ENSG00000220343, EIF2AK2, DOP1B,
RFWD3, MIR454, MED13, RUFY3, PEAK1, FAM107A, TMPRSS7, MARK4, GABARAPL2, AMBRA1, WDFY4, PIGU, NDST2, XYLT2, CBLN3, AC022081.1, RN7SL654P, RNASET2, RNU2-61P, INO80E, FCF1, PIK3CB, ENSG00000277288, MSH4, LOC124901220,
HTR3E, AC002091.1, SNHG3, NOTCH4, BMS1, ZC3H7A, ENSG00000228125, RSPH6A, SYNE1-AS1, PIGW, SP100, ZFP90, SLC66A1, LRR1, AIG1, ENSG00000226466, MACF1, HIPK2, UPF1, TMCC1, ENSG00000261647, ZNF71, NR1I3, MID1IP1, RBMS3,
ZNF781, KCNAB1, PLEKHO2, Y_RNA, MCM4, IGHD5-12, SUDS3, ENSG00000226253, RBMS2, VPS53, WNK2, CAMK4, OR7E14P, HECTD4, RNU6-1254P, PLEKHG4B, CD63, ANTXRL, TRAJ38, TMEM120B, VWA8P1, AC010680.4, PIP5K1B, ENSG00000226507, ABRACL,
LATS1, ANKRD29, DCDC1, LOC105373525, ENSG00000259856, NTF3, ENSG00000179997, IRF2BP2, CYP2J2, METTL25B, RNU6-189P, CENPF, SON, KRT18P14, MIR5002, ENSG00000255254, LINC01777, RPL26P2, ENSG00000281501, LGALS4, ENSG00000261437, TRAV22, TRIM35, TNFRSF10B, RIOK2,
LOC124902567, MTHFD2P3, ORC2, RBM18, WDR19, ANKRD39, OR13C5, METTL5, TPRN, RPL15P1, DYNC2I2, TMEM200C, ENSG00000273084, AC005381.1, FOXA3, RPSAP31, AC090425.3, MTND4P23, PAXBP1-AS1, GAPDHP34, ENSG00000213605, ENSG00000224829, SSH3, EIF2A, CLMN,
ASB16-AS1, AL590723.1, LGALS8, PKP4-AS1, ENSG00000258793, LRRC8B, MRPS30-DT, ROMO1, LOC100652960, RN7SKP106, ENSG00000257179, MYMX, ENSG00000234261, ENSG00000256790, ENSG00000271349, ENSG00000232144, ENSG00000276706, CADM1, TM4SF18, NCR2, PWWP3A, AC018832.1, UEVLD, MYH1, AC091167.5,
AC091965.4, AC006480.2, RPL24P8, SERTAD2, ACAP3, ENSG00000213228, LINC02453, NME3, ZFP36L1, UBE2D1, FTH1P22, TMEM161B-DT, ITPRID2, AL137856.1, DRC5, ENSG00000214265, ASB13, NELL1, LSM12, LCOR, CEP170P1, AL358933.1, UBE2O, POPDC2, PCGF1,
KLHL6-AS1, OTUB1, QSOX1, ENSG00000236519, ZNF614, VPS72, GPS2, RNU6-1176P, ENSG00000250411, KLK6, ENSG00000237704, ENSG00000258445, AP003354.2, C2orf42, ABCA15P, ENSG00000279988, LOC124906339, ENSG00000259646, CPSF1, ENSG00000261804, POU4F2, ATP5F1A, RAB5IF, ENSG00000241318, HMGB1,
TGFB1, TRPM4, ZNF562, GFM1, GRAMD1A, ZFAND1, LARS1, ENSG00000253633, KIDINS220, WBP2, SLC22A23, AQP1, MIR320B1, RPL39L, RNU6-388P, LOC105369329, SIRT1, CIDECP1, ENSG00000272135, MCL1, GPR137, PHACTR3, WDR18, DDX25, ENSG00000227417,
CS, ENSG00000258952, ZNF667-AS1, TAF1D, SLC1A6, FAXDC2, DMBT1L1, AL354892.2, MAGI1-IT1, FMNL3, LRIG3-DT, SEPTIN4, STARD3, AC009336.2, VAMP4, ENSG00000248275, AC009720.1, AC009237.15, OPTN, SYNE2, ZNF236, SNAI3-AS1, UAP1, ENSG00000227038, NSFL1C
